Set: chronic kidney failure
Species: Homo sapiens
Database: Harmonizome dataset GWASdb SNP-Disease Associations
Link: http://jjwanglab.org/gwasdb/gwasdb2/gwasdb2/go_trait/DOID:784
Set type: disease
Association: gene-disease associations by manual GWAS curation
Measurement: genetic association by data aggregation from genome-wide association and other genetic association studies

Genes (271):
DNAJC16, SHROOM3, UBE2Q2, CPS1, BCAS3, ALMS1P1, SLC7A9, SLC34A1, GCKR, NAT8, PIP5K1B, PRKAG2, WDR72, DAB2, SLC22A2, TFDP2, DACH1, ATXN2, CEP89, ADCY5, TBX2, HMGA2, UMOD, SLC6A13, CDKAL1,
CDK12, WDR37, ALMS1, INO80, SLC47A1, PDE4D, GRIP1, SGK1, HSDL2, DOK6, FBXL20, CDH2, COL4A3, KIRREL3, KIAA1958, KCNQ1, SPATS2L, ABCA1, MAP3K15, LCORL, PRR5L, SFI1, SMYD3, TENM4, NFKB1,
NTNG2, WDR20, CACNA1C, MXRA7, MYH9, GRM4, CDH6, SMYD2, NR5A2, ASAP1, CNTN1, RBFOX1, ILDR1, COL11A2, SHANK2, MSRA, MRPL48, PHACTR1, GABRB1, SYT1, NTM, BEND5, ADRB1, STK3, RXRB,
FOXO3, ELAVL4, ESRRG, FRMD4A, HSP90AA1, CA10, KIAA1549L, UBE2J1, IL21R, GOLGA1, GRID2, IPO11, SH3GL2, SAR1A, TNRC6B, PCDH9, FAM217A, OPCML, ISG20, RNF185, LIMK2, PDE3A, ENOX1, LARGE1, PDZRN3,
CHN2, CALM2, NRG4, PRUNE1, GRIK2, PVT1, GAS2, ZBTB20, CENPM, CARS1, PTPRM, STEAP1B, SORBS1, SLC2A4, ABCA4, PCSK2, NRG1, ELMO1, SH3BP4, UNC5C, CDC6, SSR3, TSBP1, LOC100132891, LOC100294145,
TBC1D22A, TBC1D14, PDE5A, ABCC4, PRRC2A, RETREG1, KAZN, KCNN2, MARCHF11, NCALD, MACF1, IL1RAPL1, ENTREP2, ISM1, IL12RB1, DNAH11, TBC1D31, NTN1, FGF12, MTUS1, OR2L13, MAP3K5, MYO5B, TMEM63C, NRXN1,
SCOC, SH2D4A, LOC645513, ZNF202, RNF17, GAP43, LOC284661, KCNAB1, KCNMA1, NRXN3, NEGR1, FABP2, ZMIZ1, NBN, DNAH5, PPFIA2, PEX7, CERS6, VWDE, ADD1, SIK3, CTIF, CADM4, LOC63930, PAFAH1B2,
ZNF714, MAPRE2, ACSS3, PKD1L2, MS4A4A, MACROD2, RBFOX3, KRT35, SEMA3A, KRT2, HECW1, ALPK1, MAL2, CFAP61, SDK1, SH2D4B, SPOCK3, CCR5, CDH8, DECR1, NECTIN1, NEB, CDH13, DPP10, GRAMD2B,
EPB41, RGS6, ATP8A2, LRP1B, BID, TLE3, MUC4, RAI14, NELL1, PIP4K2A, ZNF697, EYA1, CRBN, KRT33B, CTNND2, FMN2, GNG4, CSGALNACT1, AGBL1, EPHX1, SIDT2, MMS22L, MGC27382, KRTAP16-1, MAGI2,
RABGAP1L, WDR1, MPHOSPH10, PLCD3, SCG3, XPNPEP1, DNAH12, ABCC13, RRBP1, FARP2, WWOX, EXOSC3, PARD6B, SV2C, GALNTL6, WDR17, ANK2, UNC13C, ACOX3, PREX2, CFAP20DC, PQBP1, FAM107B, PTN, ADD3,
YPEL1, F9, FHOD3, BAG1, APPBP2, THBS4, TELO2, TMPO, BMPR1B, ZNF180, ITGA1, IGDCC4, VWF, PRAG1, C4orf33, ALS2CL, COL4A1, COL5A1, GRHL2, BMP5, CHD9
